Organism: Homo sapiens
Source: Human Phenotype Ontology gene annotations

Genes with this phenotype in their diseases (1):
- GNAS (GNAS complex locus): McCune-Albright syndrome (OMIM:174800)

Phenotype: Pancreatic intraductal papillary mucinous neoplasm
Intraductal papillary mucinous neoplasm (IPMN) is an exocrine neoplasm of the pancreas consisting of epithelial cells growing within the pancreatic ducts (main pancreatic duct or its major branches) and producing mucin. IPMN is a mucin-producing pancreatic cystic tumor. IPMN contains epithelial cells that can create papillary projections.
Identifier: HP:6000657
Parent terms: is a Neoplasm of the pancreas
